Organism: Homo sapiens
Source: Enrichr library DisGeNET
Set type: genes associated with a disease
Resource: https://www.disgenet.org

Genes (500):
SEPTIN5, SEPTIN6, SEPTIN9, ABCB1, ABCG2, ABL1, AD10, ADM, AFDN, AGFG2, AGO2, AHI1, AK6, AKT1, ANGPT1, ANXA2, APAF1, APRT, AQP9, ARHGAP24, ARHGAP26, ARHGEF1, ASB2, ASRGL1, ASXL1,
ATG2B, ATN1, AXL, BASP1, BAX, BCL11A, BCL2, BCL2L1, BCL2L11, BCR, BECN1, BIRC5, BMAL1, BMI1, BSPH1, C12orf57, CALCA, CALM1, CALM2, CALM3, CAMK2G, CAMP, CASP3, CAT, CBFB,
CBLL2, CBX1, CBX3, CCDC26, CCDC28A, CCNA1, CCND1, CCR7, CD14, CD163, CD19, CD22, CD24, CD33, CD34, CD38, CD40LG, CD44, CD6, CDC7, CDH13, CDKN1A, CDKN1B, CDKN2A, CDKN2B,
CEBPA, CEBPB, CHEK1, CHL1, CHPT1, CHRNE, CKLF, CMPK1, CMTM5, COL11A2, CREB1, CRYZ, CSDE1, CSF1, CSF1R, CSF2, CSF3, CSF3R, CTAG1A, CTAG1B, CTCF, CTDSPL, CUX1, CXCL9, CXXC5,
CYBB, CYP2B6, CYP3A5, DDIT3, DDIT4, DDR1, DDX27, DEK, DHDDS, DHFR, DLL1, DNASE1, DRC9, DUSP1, DUSP7, E4F1, EBI3, EBP, ECI2, EGR1, EGR2, EIF4G2, ELANE, ELL, EMD,
ENPEP, EPAS1, EPHA3, EPHB2, EPS15, ERG, ESR1, ETV6, EVI2A, EZH2, FANCA, FANCB, FANCC, FANCD2, FANCF, FANCG, FARSA, FAS, FASLG, FBXW11, FECH, FES, FGFR2, FGFR4, FHIT,
FIM3, FIP1L1, FITM1, FLNA, FLNB, FLT1, FLT3, FN1, FOS, FOSB, FOXN3, FUS, GABPA, GADD45A, GATA1, GATA2, GATA4, GCY, GFI1, GLO1, GSKIP, GYS1, H6PD, HCLS1, HDAC1,
HDAC2, HDAC9, HEXIM1, HIF1A, HLA-C, HMGB1, HNF4A, HOXA10, HOXA7, HOXA9, HOXA@, HPGDS, HRX, HSP90AA1, HSPA9, HTN1, HTN3, ICAM1, IDH1, IDH2, IFI16, IFNA1, IFNA13, IFNG, IGF1,
IGF2, IGFBP3, IL10, IL11, IL15, IL17RB, IL18, IL18R1, IL1B, IL2, IL24, IL2RA, IL2RB, IL2RG, IL3, IL33R, IL3RA, IL4, IL5, IL6, ING1, INHA, INPP5D, IRAG1, IRF1,
IRF4, IRF8, ITGAL, ITGAM, ITGB2, JAG1, JAK2, JAK3, JAML, JUN, JUNB, JUND, KDM3B, KDR, KHSRP, KIR2DS3, KIT, KLF4, KLRC4-KLRK1, KLRK1, KMT2A, KMT2E, KRAS, KRT31, KRT7,
L3MBTL1, LAMC2, LASP1, LAT2, LBR, LIF, LINC01194, LMO2, LTBR, LYN, MAGEB2, MAP2K1, MAP3K5, MAPK1, MAPK7, MAPK8, MAPK9, MCL1, MDM2, MECOM, MEF2C, MEIS1, MET, METTL3, MIR100,
MIR100HG, MIR139, MIR142, MIR150, MIR155, MIR22, MIR23A, MIR29B1, MIR29B2, MIR32, MIR486-1, MIR99AHG, MLF1, MLIP, MLLT1, MLLT10, MMP9, MN1, MNX1, MOS, MPG, MPL, MPO, MPRIP, MSI2,
MTHFR, MUL1, MXI1, MYADM, MYB, MYC, MYH11, NAMPT, NAT2, NCAM1, NECTIN2, NEDD9, NELL2, NFE2L2, NFKB1, NFKB2, NGF, NLRP1, NME1, NMU, NMUR1, NPM1, NPY, NQO1, NR0B2,
NR4A3, NR5A2, NRAS, NRBP1, NRP1, NRP2, NTRK1, NUP214, NUP98, ODC1, OLFM4, ORC5, OSCP1, P2RX1, P2RX2, P2RX3, P2RX4, P2RX5, P2RX6, P2RX7, P2RY1, P2RY2, PAFAH1B1, PARP1, PAX5,
PBX1, PCDH10, PCYT1A, PDGFB, PDGFRA, PEDS1, PEDS1-UBE2V1, PEG3, PER2, PGP, PICALM, PIK3C2A, PIK3CA, PIK3CB, PIK3CD, PIK3CG, PIM1, PIM3, PKD2, PLA2G10, PLA2G2A, PLAU, PLB1, PLEKHG2, PLG,
PLK1, PLN, PLSCR1, PML, PNO1, PPP1R1A, PPP1R3A, PPP2R5C, PRAM1, PRDM16, PRDX2, PRDX4, PRDX5, PRKD2, PRKN, PRRX1, PRTN3, PSIP1, PSMB6, PTBP1, PTEN, PTGS1, PTGS2, PTHLH, PTPN11,
PTPN6, PVR, PYCR1, RAC1, RAD21, RAF1, RARA, RASGRF1, RBMS3, RGPD2, RIMS2, RIPK3, RNASE3, ROR1, RPL22, RPS6KA3, RREB1, RUNX1, RUNX1T1, SCLY, SCT, SCYL1, SEMA6A, SERPINB2, SETBP1,
SF3B1, SGSM3, SHB, SIGLEC7, SIGMAR1, SIRT2, SKI, SKP2, SLC12A9, SMAD1, SMAD2, SMARCD2, SMC1A, SMC3, SNAP91, SOAT1, SOCS1, SOCS2, SOD1, SOS1, SOX4, SPI1, SRRM2, SSBP2, STAG2,
STAT1, STAT2, STAT3, STAT5A, STAT5B, SYCP3, SYNCRIP, TAL1, TBC1D9, TBX5, TCHP, TEK, TET2, TFRC, THBS1, THPO, TIMP1, TLR4, TNF, TNFRSF1B, TNFRSF8, TOP2B, TP53, TP73, TRIB1,
TRIB2, TRIB3, TSC1, TYR, UBE2V1, UBE3A, UCN, UHMK1, VDR, VEGFA, VIM, VIS1, WNT5A, WT1, XRCC5, XRCC6, YWHAE, YWHAH, YY1, ZNF253, ZNF296, ZNF436, ZNF569, ZNF629, ZNF763

Gene list: Myeloid Leukemia
